Organism: Homo sapiens
Source: Rat Genome Database disease ontology annotations
Evidence codes: IAGP association of genotype and phenotype

Genes annotated directly (1):
- RPL18 (ribosomal protein L18): IAGP from OMIM; IAGP from ClinVar PMID:25741868; IAGP from ClinVar PMID:28492532

Disease: Diamond-Blackfan anemia 18
A Diamond-Blackfan anemia that has material basis in heterozygous mutation in the RPL18 gene on chromosome 19q13.33.
Identifier: DOID:0111896
Synonyms: DBA18; RPL18-RELATED CONDITION; RPL18-related Diamond-Blackfan anemia
Parent terms: is a autosomal dominant disease; is a Diamond-Blackfan anemia
